Gene list: GOBP_POSITIVE_REGULATION_OF_NEURON_PROJECTION_DEVELOPMENT
Species: Homo sapiens
Database: MSigDB 2026.2.Hs, GO biological process
Description: positive regulation of neuron projection development
Exact source: GO:0010976

Members (140):
LRRC7, AVIL, EP300, TNN, MIR222, INS, ITGA6, TUBB2B, NDNF, NDRG4, PTK6, DMD, SERPINI1, LYN, ARHGAP35, SLC30A1, PLPPR5, TENM3, STAU2, NCKIPSD, ARF6, CAMK1D, FIG4, CDC50A, ALKAL2,
KATNB1, PTPRD, CAPRIN2, MAGI2, FBXO38, APBB1, IL1RAPL1, EPHA3, RET, KIDINS220, ALK, AMIGO1, ARSB, NTRK2, PLXNB3, NFE2L2, ATF1, GPRASP3, CFLAR, DDX56, EPO, RAPGEF1, PRKCI, ATP8A2, PLA2G3,
SERPINF1, WNT5A, DPYSL3, NTRK1, PTK2B, MAPRE3, ANKRD1, MARK2, BDNF, EHD1, ARMCX5-GPRASP2, PRKD1, PTN, CAMK1, DBN1, RIT2, ZDHHC15, ANKRD27, EEF2K, PLXNB2, ROBO3, TOX, PUM2, CAMK2B, ZNF804A,
BMP5, ATP1B2, WASHC5, KHDC3L, MDK, SF3A2, CX3CL1, RGS2, CAPRIN1, CBFA2T2, ENC1, GPC2, RAPGEF2, RAP1A, MIR200C, SHOC2, DAB2IP, BMPR1A, BAIAP2, MIR133B, ABL2, MIR221, ALKAL1, APOE, VLDLR,
KAT2B, FES, DISC1, RELN, S100A9, LTK, EZH2, P3H1, EPHB2, ABL1, STYXL1, FZD1, SETX, DHX36, NPTN, LRP8, FEZ1, STMN2, PAFAH1B1, SCARF1, ATOH7, TWF2, CNTF, SCN1B, RETREG3,
SMAD1, RGMA, SNX3, COBL, ADNP, PACSIN1, BMP7, PLK5, CUX2, FUT9, GRN, BCL11A, PTK7, MIR431, SCARB2
